Set: PMC3917351 F1
Species: Homo sapiens
Database: Enrichr library PFOCR Pathways 2023
Study: PMC3917351
Set type: genes read from a pathway figure of a published paper
Resource: https://pfocr.wikipathways.org/

Genes (9):
TRPC3, STIM1, TRPM7, TRPV6, TRPM2, ORAI1, TRPM8, ORAI3, TRPC6
